Steroid Metabolic Process (GO:0008202)
Homo sapiens, Enrichr library GO Biological Process 2026

Set type: genes annotated to a Gene Ontology biological process
Resource: http://www.geneontology.org/

Genes (108):
- ABCB11 (ATP binding cassette subfamily B member 11)
- ACAA1 (acetyl-CoA acyltransferase 1)
- AKR1C1 (aldo-keto reductase family 1 member C1)
- AKR1C2 (aldo-keto reductase family 1 member C2)
- AKR1C3 (aldo-keto reductase family 1 member C3)
- AKR1C4 (aldo-keto reductase family 1 member C4)
- AKR1D1 (aldo-keto reductase family 1 member D1)
- AMACR (alpha-methylacyl-CoA racemase)
- BAAT (bile acid-CoA:amino acid N-acyltransferase)
- CBR1 (carbonyl reductase 1)
- CHST10 (carbohydrate sulfotransferase 10)
- CUBN (cubilin)
- CYP11A1 (cytochrome P450 family 11 subfamily A member 1)
- CYP11B1 (cytochrome P450 family 11 subfamily B member 1)
- CYP11B2 (cytochrome P450 family 11 subfamily B member 2)
- CYP17A1 (cytochrome P450 family 17 subfamily A member 1)
- CYP19A1 (cytochrome P450 family 19 subfamily A member 1)
- CYP1A1 (cytochrome P450 family 1 subfamily A member 1)
- CYP1A2 (cytochrome P450 family 1 subfamily A member 2)
- CYP1B1 (cytochrome P450 family 1 subfamily B member 1)
- CYP21A2 (cytochrome P450 family 21 subfamily A member 2)
- CYP24A1 (cytochrome P450 family 24 subfamily A member 1)
- CYP27A1 (cytochrome P450 family 27 subfamily A member 1)
- CYP27B1 (cytochrome P450 family 27 subfamily B member 1)
- CYP2A6 (cytochrome P450 family 2 subfamily A member 6)
- CYP2B6 (cytochrome P450 family 2 subfamily B member 6)
- CYP2C19 (cytochrome P450 family 2 subfamily C member 19)
- CYP2C8 (cytochrome P450 family 2 subfamily C member 8)
- CYP2C9 (cytochrome P450 family 2 subfamily C member 9)
- CYP2D6 (cytochrome P450 family 2 subfamily D member 6 (gene/pseudogene))
- CYP2E1 (cytochrome P450 family 2 subfamily E member 1)
- CYP2R1 (cytochrome P450 family 2 subfamily R member 1)
- CYP2U1 (cytochrome P450 family 2 subfamily U member 1)
- CYP39A1 (cytochrome P450 family 39 subfamily A member 1)
- CYP3A4 (cytochrome P450 family 3 subfamily A member 4)
- CYP3A43 (cytochrome P450 family 3 subfamily A member 43)
- CYP3A5 (cytochrome P450 family 3 subfamily A member 5)
- CYP3A7 (cytochrome P450 family 3 subfamily A member 7)
- CYP46A1 (cytochrome P450 family 46 subfamily A member 1)
- CYP4V2 (cytochrome P450 family 4 subfamily V member 2)
- CYP51A1 (cytochrome P450 family 51 subfamily A member 1)
- CYP7A1 (cytochrome P450 family 7 subfamily A member 1)
- CYP7B1 (cytochrome P450 family 7 subfamily B member 1)
- CYP8B1 (cytochrome P450 family 8 subfamily B member 1)
- DHRS11 (dehydrogenase/reductase 11)
- DHRS2 (dehydrogenase/reductase 2)
- DHRS4 (dehydrogenase/reductase 4)
- DHRS9 (dehydrogenase/reductase 9)
- FDFT1 (farnesyl-diphosphate farnesyltransferase 1)
- FDXR (ferredoxin reductase)
- GBA2 (glucosylceramidase beta 2)
- GC (GC vitamin D binding protein)
- HSD11B1 (hydroxysteroid 11-beta dehydrogenase 1)
- HSD11B2 (hydroxysteroid 11-beta dehydrogenase 2)
- HSD17B10 (hydroxysteroid 17-beta dehydrogenase 10)
- HSD17B2 (hydroxysteroid 17-beta dehydrogenase 2)
- HSD17B3 (hydroxysteroid 17-beta dehydrogenase 3)
- HSD17B4 (hydroxysteroid 17-beta dehydrogenase 4)
- HSD17B7 (hydroxysteroid 17-beta dehydrogenase 7)
- HSD3B1 (hydroxy-delta-5-steroid dehydrogenase, 3 beta- and steroid delta-isomerase 1)
- HSD3B2 (hydroxy-delta-5-steroid dehydrogenase, 3 beta- and steroid delta-isomerase 2)
- LGMN (legumain)
- LIPA (lipase A, lysosomal acid type)
- LRP2 (LDL receptor related protein 2)
- LSS (lanosterol synthase)
- MSMO1 (methylsterol monooxygenase 1)
- NPC1 (NPC intracellular cholesterol transporter 1)
- NR1I2 (nuclear receptor subfamily 1 group I member 2)
- NR5A2 (nuclear receptor subfamily 5 group A member 2)
- PIAS4 (protein inhibitor of activated STAT 4)
- PRLR (prolactin receptor)
- RDH16 (retinol dehydrogenase 16)
- RDH5 (retinol dehydrogenase 5)
- RDH8 (retinol dehydrogenase 8)
- SCP2 (sterol carrier protein 2)
- SHH (sonic hedgehog signaling molecule)
- SLC22A24 (solute carrier family 22 member 24)
- SLC27A2 (solute carrier family 27 member 2)
- SLC27A5 (solute carrier family 27 member 5)
- SRD5A2 (steroid 5 alpha-reductase 2)
- STAR (steroidogenic acute regulatory protein)
- STARD3 (StAR related lipid transfer domain containing 3)
- STS (steroid sulfatase)
- SULT1A1 (sulfotransferase family 1A member 1)
- SULT1E1 (sulfotransferase family 1E member 1)
- SULT2A1 (sulfotransferase family 2A member 1)
- SULT2B1 (sulfotransferase family 2B member 1)
- TSPO (translocator protein)
- UGT1A1 (UDP glucuronosyltransferase family 1 member A1)
- UGT1A10 (UDP glucuronosyltransferase family 1 member A10)
- UGT1A3 (UDP glucuronosyltransferase family 1 member A3)
- UGT1A4 (UDP glucuronosyltransferase family 1 member A4)
- UGT1A5 (UDP glucuronosyltransferase family 1 member A5)
- UGT1A6 (UDP glucuronosyltransferase family 1 member A6)
- UGT1A7 (UDP glucuronosyltransferase family 1 member A7)
- UGT1A8 (UDP glucuronosyltransferase family 1 member A8)
- UGT1A9 (UDP glucuronosyltransferase family 1 member A9)
- UGT2A1 (UDP glucuronosyltransferase family 2 member A1 complex locus)
- UGT2A2 (UDP glucuronosyltransferase family 2 member A2)
- UGT2A3 (UDP glucuronosyltransferase family 2 member A3)
- UGT2B10 (UDP glucuronosyltransferase family 2 member B10)
- UGT2B11 (UDP glucuronosyltransferase family 2 member B11)
- UGT2B15 (UDP glucuronosyltransferase family 2 member B15)
- UGT2B17 (UDP glucuronosyltransferase family 2 member B17)
- UGT2B28 (UDP glucuronosyltransferase family 2 member B28)
- UGT2B4 (UDP glucuronosyltransferase family 2 member B4)
- UGT2B7 (UDP glucuronosyltransferase family 2 member B7)
- VDR (vitamin D receptor)
